Relations of Homo sapiens KRT80 in curated interaction databases, through Pathway Commons

KRT80 interacts with ACE2 (BioGRID) [PMID 36057605]; AIRIM (IntAct/BioGRID) [PMID 32296183]; ARMC8 (BioGRID) [PMID 29911972]; BMI1 (IntAct) [PMID 34316702]; CCDC8 (BioGRID) [PMID 24711643]; CCND1 (BioGRID) [PMID 21654808]; CFTR (IntAct/BioGRID) [PMID 26618866, 36012204]; CHD3 (BioGRID) [PMID 28977666]; CHD4 (BioGRID) [PMID 28977666]; CIC (BioGRID) [PMID 29844126]; COPS3 (IntAct/BioGRID) [PMID 32296183]; COPS5 (IntAct/BioGRID) [PMID 21145461]; CYLD (BioGRID) [PMID 27591049]; CYP17A1 (BioGRID) [PMID 33961781]; DDX24 (BioGRID) [PMID 35864588]; DDX39B (BioGRID) [PMID 32989256]; DDX3X (BioGRID) [PMID 34445801]; DENND10P1 (BioGRID) [PMID 33961781]; ECI2 (IntAct) [PMID 29426014]; FBXO28 (BioGRID) [PMID 33961781]; GABARAPL2 (IntAct) [PMID 20562859]; GINS3 (IntAct/BioGRID) [PMID 32296183]; HDAC2 (BioGRID) [PMID 30737378]; HERC2 (BioGRID) [PMID 25476789]; HEXIM1 (BioGRID) [PMID 29845934].
KRT80 interacts with HNRNPA1 (BioGRID) [PMID 25324306]; HSPA8 (BioGRID) [PMID 32687490]; IFT57 (BioGRID) [PMID 33961781]; KRT14 (IntAct/BioGRID) [PMID 32296183]; KRT15 (IntAct/BioGRID) [PMID 25416956, 32296183]; KRT16 (IntAct/BioGRID) [PMID 32296183]; KRT19 (IntAct/BioGRID) [PMID 32296183]; KRT20 (IntAct/BioGRID) [PMID 25416956, 32296183]; KRT24 (IntAct/BioGRID) [PMID 32296183]; KRT28 (IntAct/BioGRID) [PMID 32296183]; KRT31 (IntAct/BioGRID) [PMID 32296183]; KRT32 (IntAct/BioGRID) [PMID 32296183]; KRT33B (IntAct/BioGRID) [PMID 32296183]; KRT34 (IntAct/BioGRID) [PMID 32296183]; KRT35 (IntAct/BioGRID) [PMID 32296183]; KRT36 (IntAct/BioGRID) [PMID 32296183]; KRT38 (IntAct/BioGRID) [PMID 32296183]; LCA5L (IntAct/BioGRID) [PMID 32296183]; LMO2 (IntAct/BioGRID) [PMID 32296183]; LRRK2 (IntAct) [PMID 31046837]; MEOX2 (IntAct/BioGRID) [PMID 25416956]; MEPCE (BioGRID) [PMID 29845934]; METTL14 (IntAct/BioGRID) [PMID 29507755]; NUPR1 (BioGRID) [PMID 32780723]; OSBP (BioGRID) [PMID 33961781].
KRT80 interacts with PARP1 (BioGRID) [PMID 35013556]; PIAS1 (BioGRID) [PMID 34537242]; RNF8 (BioGRID) [PMID 35831895]; RNLS (IntAct) [PMID 30456273]; RRBP1 (BioGRID) [PMID 33961781]; SACM1L (BioGRID) [PMID 33961781]; STYX (IntAct/BioGRID) [PMID 28007894]; TANK (IntAct/BioGRID) [PMID 30561431]; TRAF2 (IntAct/BioGRID) [PMID 30561431]; UCHL5 (BioGRID) [PMID 21800051]; ZRANB1 (BioGRID) [PMID 35944360]; ZUP1 (BioGRID) [PMID 29563501].
KRT80 is in a complex with KRT82 (IntAct) [PMID 14681455, 26181054].